# poly(A)-specific ribonuclease activity

Organism: Schizosaccharomyces pombe
Source: Gene Ontology annotations
Aspect: molecular function
Evidence codes: IBA biological aspect of ancestor; IDA direct assay; IEA electronic annotation

Catalysis of the exonucleolytic cleavage of poly(A) to 5'-AMP.

Genes annotated directly (5):
- caf1 (CCR4-NOT core DEDD family RNase subunit Caf1): contributes to, IDA (part of nuclear-transcribed mRNA poly(A) tail shortening) PMID:30601114 | enables, IDA PMID:17452359; IDA (part of nuclear-transcribed mRNA poly(A) tail shortening) PMID:19307292; IEA; IBA
- SPOM_SPBC9B6.11C (CCR4/nocturin family endoribonuclease): enables, IBA
- tri1 (CAF1 family ribonuclease): enables, IDA (has input SO:0000871) PMID:24095277
- ccr4 (CCR4-Not complex subunit Ccr4): contributes to, IDA (part of nuclear-transcribed mRNA poly(A) tail shortening) PMID:30601114 | enables, IDA PMID:29932902; IEA; IBA
- pan2 (poly(A)-specific ribonuclease complex subunit Pan2): contributes to, IBA | enables, IEA

Complexes and other annotated entities (1):
- CCR4-NOT mRNA deadenylase complex: enables, IDA PMID:27851962

Identifier: GO:0004535
Synonyms: poly(A)-specific RNase activity
Parent terms: is a 3'-5'-RNA exonuclease activity
